# SOX15 (SRY-box transcription factor 15)

Organism: Homo sapiens
Source: ChEA3, GTEx co-expression library
Content: the 300 genes whose expression follows the factor's most closely across GTEx samples

Co-expressed genes (300):
LY6D, SFN, GRHL3, LYPD3, NMU, CRYBG2, RHOV, LAD1, HES2, TMEM79, AQP3, EVPL, NECTIN1, TMEM40, PKP3, RAB25, CCDC120, GRHL1, PTK6, S100A14, GPR87, TPRXL, GJB5, CLCA2, KRT5,
SACK1H, PLEKHN1, SULT2B1, MAB21L4, TACSTD2, S100A16, IQANK1, C6orf132, RARG, NCCRP1, GIPC1, TRIM29, RAB38, JUP, ALDH3B2, CAPNS2, EPHA1, ABTB3, LINC00958, TP53AIP1, GLTP, ZNF185, PLD2, PROM2, KLK8,
NECTIN4, PGLYRP3, SACK1C, EPHX3, IVL, C19orf33, PPL, CARD14, DSG1-AS1, TTC22, MIR205HG, TTLL12, RAET1E, RAPGEFL1, IGSF3, KLK11, SDC1, GSDMC, IPPK, CDCP1, LINC02178, CALML3, MAL2, RIPK4, SCEL,
DSG3, EVPLL, TMEM184A, ENDOU, CRABP2, IRF6, FZD10, EPHA2, FABP5, CERS3, FAM135A, SH3GL1, SLURP1, BNIPL, KLF5, RNF225, CYSRT1, TGM1, LINC02560, EPS8L1, TRIM16, DUSP7, ZBTB7C, N4BP3, BARX2,
RHBDL2, GNA15, ZNF750, CLTB, WNT7B, CAPN1, EDAR, S100A2, FGFBP1, CD164L2, VSIG10L, ZDHHC13, RGS12, SERPINB5, RNF222, SACK1B, CNFN, SRD5A1, USH1G, TMPRSS11F, PLA2G3, BICD2, KLK10, TP63, IL20RB,
NIPAL1, IL1RN, SACK1G, A2ML1, DAPL1, CSTA, SCRIB, GID8, RELCH, REEP4, KRT15, SOWAHC, CRYBG1, TPRG1, TECR, PERP, CLIC3, GJB3, BAIAP2, KRT13, ESRP1, GJB2, DLK2, TMPRSS11GP, PHLDB3,
PAX9, GSTP1, SERPINB13, RASSF10, HNRNPA1P33, EIF6, OVOL1, RAB11A, GJB6, SEMA3F, MPZL2, PPP1R13L, RAET1L, GRB7, CWH43, SPPL3, GPR157, SERPINB2, LTB4R2, PITX1, C15orf62, PRRG4, IRX4, DSC3, PKP1,
PARD6G, HOXB1, CBLC, SLC39A2, OTOP3, SACK1A, TFAP2C, RABGGTA, RHOD, DEGS2, PGM2, TFAP2A, SPRR1A, DSC2, SMAGP, IL18, RCOR1, RAB10, GRHL2, SPINT1, PGLYRP4, DGKA, MINK1, RCC2, DHRS1,
TMEM134, TMEM154, NLRX1, SLC27A4, TMPRSS11BNL, ARL4D, SPRR1B, SPINK5, TMEM254, ARF6, RNF223, CCDC137, GBP6, CSTB, RHCG, CDC42BPG, KLK13, STK24, LTB4R, IL36R, SEMA4B, CELSR1, SOX21-AS1, MREG, TBX6,
MARK2, FOXN1, VAV3, KRT78, ADGRF4, EPIST, ADH7, VPS4B, ZDHHC5, DENND2C, KLK7, OR7E91P, STAP2, MALL, TTC9, ANXA1, TGM3, PRSS27, PYM1, FAM110C, UGT1A7, RAB27B, EFNA3, MUC21, ARHGAP32,
EPHB3, C1orf116, ESRP2, SLC61A1, SDR16C5, ZNF385A, INAVA, PADI1, ALS2CL, DSP, CBR3, P2RY1, KRT4, TUFT1, TXN, ARHGEF5, TMPRSS11A, INKA1, VANGL2, FAABTP, RDH13, LINC00640, HR, KDF1, FERMT1,
NFE2L2, JMJD7, CDS1, ANKRD35, LPAR5, DUOXA1, CAPN14, TINCR, SPRR3, RAB14, RDH12, RIN1, FBXO27, RAET1G, MAPK13, TOP6BL, MPZL3, GM2A, WFDC21P, SBSN, KLC3, TLCD3A, MTMR1, LINC00511, FTLP10
